Transcription factor: ATF2 (activating transcription factor 2)
Species: Homo sapiens
Database: ChEA3 tissue library, urinary
Content: genes co-expressed with the factor in samples of this tissue

Co-expressed genes (300):
DNM3, TBC1D19, RP11-52I18.1, PIK3CA, FMO6P, EPC2, MTND1P16, TRPC1, RAC1P2, ROCK2, RP11-512F24.1, PNPT1P1, RPL7P14, CDC73, FAM133DP, CDC14A, AC007256.5, ZNF148, RP11-275F13.3, MED28P3, RP11-296O14.2, PRMT9, BCAS2P2, SP3, FBXO11,
PPARGC1A, CUL3, AC005042.2, CDC42P6, RGPD3, VAMP4, STAG1, AC011242.5, PTPN4, RSBN1, ZBTB41, KCNT2, PSMD8P1, RP11-430L17.1, RAB6C, RP11-457K10.2, UBR3, PKP4, WDR35, PPP1CB, GORAB, RPL23AP36, PDCD10, SNX25P1, STAM2,
NSRP1P1, TEC, IVNS1ABP, FNBP1L, VPS54, RAB28, RP11-366M4.11, AKR1B10P2, RP11-629F19.1, RP11-177C12.4, RP11-548K12.1, ATP1B1P1, RP4-631H13.6, SCB-64M4.1, SULT1C3, ZEB2P1, RP11-50D9.4, RP11-173A6.2, SPATA2P1, AC007016.3, TRIP12, RPL5P4, EFCAB7, ZBBX, KIDINS220,
AC097721.1, TIGD4, CLASP1, SETP10, ZNF654, HMGB1P3, BANF1P4, CDKL2, API5P2, RP11-365D23.4, RP11-548H18.2, RP11-312B8.2, HSP90AA5P, LZTFL1, RP11-673E1.3, DCAF17, RP11-775J23.2, RP11-272L13.4, WDR82P1, CSRNP3, SF3B1, SSX5, RP13-1056D16.2, RP11-163G10.2, ERICH2,
RP11-453E17.4, PRKAA2, CBX5P1, RP11-551G24.2, RP11-10L12.2, SSX7, AURKAP1, PREPL, TXNP6, SOCS5, SEC63P1, RPL23AP17, RP11-182I10.2, GTF2A1L, RP1-206D15.5, HSPE1P13, RP11-568G11.4, AC008074.5, PHKA1P1, GCC2, LAMTOR5P1, GDI2P2, DUTP1, AC115115.4, P2RY12,
PDCD6IPP1, RP11-472F19.1, NEK7, MAB21L2, APPL1, GNPDA2, NDUFB4P1, HSPA8P19, CIR1P2, TAFA1, RP11-731J8.1, AC016577.1, RP11-359I18.1, RP11-568K15.2, RP11-142L1.3, DPRXP1, GMCL1P2, RP11-580P21.1, RAB1A, MTND5P16, RP4-700A9.1, MTCO1P46, RP11-392O18.2, FTOP1, FCF1P7,
RP11-311B14.1, MTND5P25, NDUFAF4P4, RP11-382D8.3, RBM45, AC104651.3, RP11-537E18.1, TBCAP3, NECTIN4-AS1, HNRNPDLP2, EEF1B2P7, TPM3P7, RP11-588L15.1, SACM1L, RP11-767N6.2, AC108868.3, RP11-390G14.1, PABPC1P7, YBX1P3, RP11-334A14.2, RP5-1092L12.2, AC098614.2, NECTIN3, MTND2P23, HSPA8P18,
NLRP11, GAPDHP39, HSPE1P25, RP5-864K19.6, ARPC3P2, AC018892.3, RP4-635A23.4, HTR5BP, AC019070.1, SETP12, GAPDHP49, AK2P2, AC066615.1, AC069063.2, MTND4P23, RP11-537I16.2, AC006994.1, RP11-529H22.1, KIFAP3, PTGES3P2, RP11-668G10.2, TRIM60P14, PRKAR1AP1, PPP1R8P1, DNAJC19P5,
SEPSECS, LYG2, RP11-4K3__A.3, PRDX3P4, TMED11P, ARL4AP2, RPL23AP35, AC140076.1, RGPD1, RPS20P15, AC006994.3, RP11-386I14.3, RPL21P23, RP11-690I21.1, RP11-592P9.3, VPS26AP1, TLK1, GPR52, HMGN1P8, RP11-201O14.1, APOBEC4, AC006427.2, NDUFAF4P3, AC016909.2, MORF4L1P1,
RP11-112L18.1, RP11-384A12.1, TMPRSS11CP, KLHL2P1, RP11-225N10.3, AC074367.1, MTAPP2, RLIMP2, RP11-216N14.7, SLC25A14P1, ZNF670, RPL17P17, GAPDHP27, EIF2S2P5, MIER1, AC090960.1, RPL21P32, RP11-55C6.1, VSTM2A, RPL7P16, EEF1A1P32, RP11-134N8.2, MYOZ2, RP11-157F20.1, ANKRD13C,
LRRC39, DNAJC27, CALM2, LEKR1, SLC30A9, CFAP276, RP11-545A16.3, PDC, RP11-330C7.3, RP11-562I5.1, ARHGEF33, AC007919.19, NAP1L4P1, RPL36AP15, SERBP1P3, MTND4LP13, NPM1P39, EMBP1, MTND2P14, LRRC52, RP11-478C1.8, ERC2, RP11-420C9.1, RP11-488L18.6, AC018463.4,
LARP1B, AC009487.6, C3orf49, VPS26BP1, GABRB2, ANGPTL7, HSPE1P19, ELOCP19, MSTN, HMGB3P14, CCR9, RP11-739N20.3, RPL31P20, RP11-182I10.1, RP11-378J18.6, RP11-20I20.1, MTCO1P21, RP11-218C23.1, PPP1R1C, RP11-211A18.1, ACKR4, HNRNPA1P39, ATP6V0E1P2, NPM1P41, CH17-13I23.1
